Gene list: HA7-RCC
Species: Homo sapiens
Database: Harmonizome dataset COSMIC Cell Line Gene CNV Profiles
Description: cell line derived from kidney (Catalogue of Somatic Mutations In Cancer)
Set type: cell line
Association: gene-cell line associations by copy number variation of gene across cell lines
Measurement: copy number variation by microarray

Low copy number (11):
PRR14L, DEPDC5, GNRH1, KCTD9, CDCA2, DOCK5, PPP2R2A, LINC03041, PHEX-AS1, PHEX, FFAR3
